Sarcoma, Ewing
Homo sapiens, Harmonizome dataset CTD Gene-Disease Associations

disease cluster belonging to disease group cancer (Genetic Association Database)

Link: http://ctdbase.org/detail.go?type=disease&acc=MESH:D012512
Set type: disease
Association: gene-disease associations by manual literature curation
Measurement: association by literature curation

Genes (105):
CIZ1 EWSR1 FLI1 GSTP1 CASP9 CDK2 BAX PARP1 CDKN1A BCL2 CASP3 CASP2 TP53 VEGFA RBM17 FHL1 TAP1 AKT1 BCL2A1 IL6 H2AX TOP2A MCL1 TNF ABCG2
EMP3 BNIP3 PTGS2 ABCC1 HMGA2 MYC CHEK2 GPX3 BCL2L1 TNFSF9 BAK1 IL23A MAPK3 SP1 BTG2 MAPK1 TYMP TNFRSF10B CASP1 CASP8 PLAU FASLG TYMS GSTM1 CYCS
CAT BIRC3 EGR1 FAS RGL1 STK17A STAT1 SLC22A5 SOD2 HRAS XIAP ALDH1A1 CDK4 ATG7 BID FDFT1 CCNA2 FOS TXNRD1 TFAP2A RUNX3 CDC25C BBC3 DUSP2 KAT2B
ABCB1 BIRC2 CYP3A5 CFLAR DNMT1 TXNIP EDNRB BCL2L2 BRCA1 BIRC5 CASP7 TUBA4A SGK1 GADD45A RBBP4 MT1G F3 CDKN1B PROCR ERBB2 MGMT CHEK1 BAG1 TGFB1 NOS2
ATM CCNB1 ATR CD44 VCAM1
